Organism: Homo sapiens
Source: Gene Ontology annotations
Aspect: biological process
Evidence codes: IEA electronic annotation; IMP mutant phenotype; ISS sequence or structural similarity

Genes annotated directly (5):
- BMP4 (bone morphogenetic protein 4): involved in, IMP PMID:12421925
- FOXJ1 (forkhead box J1): involved in, ISS; IEA
- ZC3H8 (zinc finger CCCH-type containing 8): involved in, IMP PMID:12153508
- IHH (Indian hedgehog signaling molecule): involved in, ISS; IEA
- RAG2 (recombination activating 2): involved in, IEA

Further genes annotated to more specific terms (3):
CDKN2A, PTPN2, TMEM131L

GO term: negative regulation of T cell differentiation in thymus
Any process that stops, prevents, or reduces the frequency, rate or extent of T cell differentiation in the thymus.
Identifier: GO:0033085
Synonyms: negative regulation of thymic T cell differentiation; negative regulation of thymocyte cell differentiation; negative regulation of thymocyte differentiation
Parent terms: is a regulation of T cell differentiation in thymus; is a negative regulation of T cell differentiation
Regulates: negatively regulates T cell differentiation in thymus
Child terms with annotated genes: negative regulation of immature T cell proliferation in thymus (4); negative regulation of positive thymic T cell selection (1)
